# nonpigmented

Organism: Homo sapiens
Source: Harmonizome dataset GeneRIF Biological Term Annotations
Set type: biological term
Association: gene-biological term associations from literature-supported statements describing functions of genes
Measurement: association by literature curation

Genes (7):
- GABRG2 (gamma-aminobutyric acid type A receptor subunit gamma2)
- GABRA3 (gamma-aminobutyric acid type A receptor subunit alpha3)
- CYP1B1 (cytochrome P450 family 1 subfamily B member 1)
- CA12 (carbonic anhydrase 12)
- GABRB3 (gamma-aminobutyric acid type A receptor subunit beta3)
- PRDX1 (peroxiredoxin 1)
- PLEKHA7 (pleckstrin homology domain containing A7)
